BAZ2B (bromodomain adjacent to zinc finger domain 2B)
Homo sapiens, ChEA3, ARCHS4 co-expression library

Content: the 300 genes whose expression follows the factor's most closely across public RNA-seq samples

Co-expressed genes (300):
ADAMTSL3, RPAP2, FSIP2, INTU, AKAP9, FAM228B, MIPOL1, FRK, KIAA1328, TTC3, ODF2L, ANKRD36, CCDC122, MAB21L3, ATP9B, ASTN2, BPTF, ZNF292, SZRD1, RPL29, TMEM212, U2AF2, LRRC59, SFT2D2, PCDHA4,
TIGD1, TNRC6B, CFAP69, EIF5A, HTN1, MAP1B, NEDD4, MBD5, TUBA1A, ZBTB37, CCDC144A, ZNF471, ZNF280D, CCDC88A, SOX11, CHD9, WDPCP, ADAM32, RAB1B, FGF13, GANAB, WDR1, MAGI2, ZSCAN30, ASB3,
PHIP, APH1A, PRPF19, PGM5P2, SPINK9, ZNF891, ZNF516, CEACAM4, PEAK1, RUFY3, SULT1B1, FBXO15, SEC61A1, ZNF37BP, MCF2L2, FAM221A, FZD3, KMT2C, RPL8, NBEA, SRRM4, P4HB, CCDC90B, ZDHHC15, NACC1,
CCDC30, HNRNPL, SDF4, SPATA6L, CCDC125, EIF4G1, ZNF793, RNFT2, AGO3, EFHC1, ZBTB8B, MAP2, AHCY, FAM227A, ZNF431, NKTR, WTIP, CYP46A1, RER1, CLN5, ORC4, ZBTB20, ARHGDIA, NOVA1, TRIM28,
NREP, OLA1P3, GPR137C, PFN1, EFCAB6, N4BP2L2, TEX9, MPV17L, ADGRA1, ZFHX4, MOGS, PRKCSH, MYLK3, MAPK10, PPP1R9A, PES1, EIF3B, PKM, BRWD1, ZFP14, DAAM1, BTF3, VPS13B, SANBR, SHPRH,
ZNF713, ACOT11, NXNL2, PAK3, TMED9, SNRPB, KCNB1, BLOC1S6, TRAF7, ISY1-RAB43, ZNF37A, SHISA9, CLASP2, ADRM1, RAB5C, HDGF, RPL12, ZNF445, CCDC169, XKR4, VARS1, REV3L, ASPA, EIF4H, YKT6,
RPS2P5, IGFL4, NME2, FER, WSB1, ZNF562, KCNV1, PHB1, ABCA9, CLUH, KIAA0408, ZKSCAN1, NELFB, RIMS2, STK33, CCDC144BP, ZNF598, POU5F2, USP33, RUFY2, UPF1, PTPA, GRAMD4P3, ANKRD36C, FLII,
PSMD3, DRAXIN, ELAVL4, TUT4, KIF1B, HNRNPF, LRRC49, GTF2IRD2, MAP6, UNC80, LMNB2, CHD7, HDAC1, WDR5, KIR3DX1, BOD1L1, SUZ12P1, AKR1B15, IRAK1, NUCB1, ZNF506, ZDHHC5, MLLT11, B4GALNT2, CYSLTR1,
SYNE2, SLC39A7, RAB35, CCT7, ARHGEF9, RPS6KA5, ZNF519, SF3B4, CYP3A5, ZNF382, PKD1L2, APC, LMAN2, ASH1L, SND1, AKT1S1, PCBP1, CERS2, WDFY3, CAPNS1, PPP1R14B, STIP1, SPTLC3, NAIP, CA5A,
ALYREF, EPPIN, IFT81, RPN1, UGGT2, ATAD3A, RPL27, PA2G4, UBN2, IRGQ, SLC4A2, MRPL12, AP2M1, BSG, CENPB, ZBTB8A, USP5, CROCCP3, TRMT9B, MGAT4B, MPPED2, MAZ, HNRNPAB, DDX54, ZNF785,
ZNF26, KIDINS220, KPNA5, IPO4, HOOK3, RCC1, MYT1L, ZNF605, KCNE4, FNBP1L, CSRNP3, NOP9, TCAF2, GNB2, MTA2, CALR, SART1, PBX3, ZNF91, PHB2, TPH2, PLEKHA5, DAZAP1, SHMT2, ZNF626,
RHOC, ZNF8, ABI2, TPD52L2, EYS, ARID1B, CORO1B, CFL1, SMG5, EIF3G, PRRC2A, DCDC1, CCT3, CAPZB, TMEM182, ZNF608, SNRPA, SRD5A1, KIF21A, UBE2Z, ZNF670-ZNF695, GALR1, DDHD1, PPIP5K2, HNRNPA1P54
